Organism: Saccharomyces cerevisiae S288C
Source: Gene Ontology annotations
Aspect: cellular component
Evidence codes: IBA biological aspect of ancestor; IDA direct assay; IEA electronic annotation

Genes annotated directly (3):
- CTK1 (cyclin-dependent serine/threonine protein kinase CTK1): part of, IDA PMID:7565723
- CTK2 (Ctk2p): part of, IDA PMID:7565723
- CTK3 (Ctk3p): part of, IDA PMID:7565723; IEA; IBA

GO term: CTDK-1 complex
A positive transcription elongation factor complex that comprises the CDK kinase CTK1 (in budding yeast), Lsk1 (in fission yeast) (corresponding to the Panther PTHR24056:SF39 family), a cyclin and an additional gamma subunit (corresponding to the InterPRO entry IPR024638).
Identifier: GO:0070692
Synonyms: C-terminal domain kinase I complex; CTDK-I complex; Ctk complex
Parent terms: is a cyclin/CDK positive transcription elongation factor complex
